# Wolman disease

Organism: Mus musculus
Source: Rat Genome Database disease ontology annotations
Evidence codes: IAGP association of genotype and phenotype; ISO sequence orthology

A lysosomal acid lipase deficiency characterized by infantile onset of rapidly progressive accumulation of cholesteryl esters and triglycerides throughout the body, resulting in hepatosplenomegaly, severe malnutrition, jaundice, vomiting, diarrhea, steatorrhea. Death usually occurs within the first year of life.

Genes annotated directly (1):
- Lipa (lipase A, lysosomal acid type): IAGP from MouseDO; ISO from OMIM; ISO from ClinVar PMID:10562460; 2 more

Identifier: DOID:14497
Synonyms: acid cholesteryl ester hydrolase deficiency, Wolman type; acid esterase deficiency; acid lipase deficiency; acute infantile lysosomal acid lipase deficiency; complete cholesterol ester hydrolase deficiency; complete lysosomal acid lipase deficiency
Parent terms: is a lysosomal acid lipase deficiency; is a Infant, Newborn, Diseases
Child terms with annotated genes: Wolman Disease with Hypolipoproteinemia and Acanthocytosis (1)
